Organism: Homo sapiens
Source: ChEA3, ReMap ChIP-seq library
Content: genes near the strongest ChIP-seq peaks of the factor, merged over experiments

Putative targets (1448):
MT-TG MT-ND3 MT-TR MT-ND4L MT-ND4 MT-CO3 MT-ATP6 MT-ATP8 MT-TK MT-TH MT-TS2 MT-TL2 MT-ND5 MT-CO2 MT-TD MT-TS1 MT-CO1 MT-TY MT-TC MT-TN MT-TA MT-TW MT-ND2 MT-TM MT-TQ
MT-TI MT-ND6 MT-ND1 MT-TE MT-CYB MT-TL1 MT-TT MT-TP MT-RNR2 MT-TV MT-RNR1 MT-TF SWSAP1 RGS1 MIR155 EPOR PLPPR2 MIR142 MAF1 LIN37 U2AF1L4 PSENEN IGFLR1 MALAT1 TSPOAP1
HNRNPA1 CBX5 WDR97 SHARPIN MIR4736 NDOR1 TMEM203 TPRN ZNF77 MPV17L2 TSPOAP1-AS1 KMT2B HSPB6 PROSER3 AGPAT1 TMEM205 RNF5 RAB3D STX5 MIR301B MIR130B RAB3A MIR6721 MIR6833 SDF2L1
CKS1B MIR4258 ZNF837 FLAD1 SHC1 CCDC159 WDR74 RNU2-2 RPS5 EGFL8 TBC1D17 MIR4754 HDGFL2 ZNF584 EMC9 LINC02560 RNF225 AKAP8L MED29 PNKP PAF1 AKT1S1 ZNF324B CNOT3 MIR7703
AGER ZFP36 PSME1 ZSWIM1 MIR4530 DDA1 FITM1 ZNF132 CD74 NFE2 COPZ1 RNF208 CYC1 TEPSIN ABHD8 NDUFAF8 CEP131 MRPL53 GET3 EIF1 ENSA GTPBP6 RNF31 PPT2-EGFL8 CDCA3
USP5 CROT TP53TG1 PPT2 PRRT1 ZNF416 ZIK1 TTC31 PSME2 MOGS CARS2 CYSRT1 CCDC142 ASF1B PRKACA PLEKHG2 SSNA1 ANAPC2 ING1 ZSWIM3 UBXN6 ACOT8 SPATA25 LENG1 TRIR
LINC00685 NRL ZBTB32 WBP1 MIR155HG PBX2 RNF224 SIN3A TANGO2 CDK2AP2 ZNF324 ARVCF RBM42 CTSA AKAP8 DCAF11 CCDC116 SOD2-OT1 PPIL2 MRPL34 NEURL2 PITPNM1 GPN2 ORMDL2 NFE2L1
ZNF530 SARNP FAM117A KAT7 SLC34A3 PTOV1-AS2 ACAT2 CRTC2 HIRA YDJC C22orf39 CCR7 NUDC GPATCH3 INO80B-WBP1 MIR6737 INO80B TCP1 SNORA29 SNORA20 ZNF446 MRPL18 SUPT4H1 SNORD22 MIR4750
LENEP RNU6-950P SNORD30 FKBPL PYGO2 RAB11B DNAJC14 RAB11B-AS1 USHBP1 DENND4B MIR4999 RNU6-118P ANKLE1 ZSWIM4 MAP3K3 SNORD28 GPSM3 AP4M1 SNORD27 CREB3L4 ZNF550 MCM7 SNORD26 ATP5F1D MRPL40
SNORD25 CBARP SLC39A1 ATF6B HAUS5 GTF3C5 HRAS FBRS SNHG1 LRRC56 GPR108 BCAS3 KDM4A SERTAD2 TNRC6B CCT7 MRPL39 TRIP10 AP2A1 CEP44 ANKHD1 ITSN1 PRADC1 ZBTB20 ZBTB3
SCYL1 SLC3A2 ANKHD1-EIF4EBP3 TUBB4B SLC25A25 NAIF1 SNORA73B KPNB1 COPZ2 MIR6791 FBXO8 SNRPA ACTMAP RAD23A BEST2 NUBP2 KLHL24 RAB4B PPP1R3E HOMEZ BCL2L2 BCL2L2-PABPN1 PABPN1 RAB4B-EGLN2 MIR152
MIR4749 JPT2 YIF1A CABP2 BABAM1 CRYZL1 IFI30 TNPO2 RNU6-841P MIR185 NFATC2IP SNORA73A GNB3 MIR6515 RNU1-108P MIA MIA-RAB4B HGH1 CALR PCLAF TRIP4 ZNF134 TSKS SLC25A42 TACO1
OXLD1 NIBAN3 CCDC137 GADD45GIP1 ATP5F1B MIR5188 SNHG3 BCL2L1 RCC1 RNU4-14P C19orf53 GATAD2B TMEM151A TSR3 GNPTG SNORD59A MRPL4 TTC9C GP1BB FLYWCH2 HNRNPUL2-BSCL2 HNRNPUL2 ANO8 MIDN GTPBP3
PGP BRICD5 ETV2 ZNF776 RNU6-1337P MARCHF2 ALKBH6 ABCA7 MIR6752 TCF3 UBP1 LRCH4 MLST8 ZNF419 MIR106B RNA5SP383 MIR93 G3BP1 UBC RASSF7 PTOV1-AS1 DAND5 MIR25 NR0B2 LMNTD2
SPAG7 GTPBP1 MIR4746 ABALON PDE6G AP4B1 MLLT1 DCLRE1B ACAA1 ZC3H10 ATOX1 ESYT1 RPL41 FBXO24 RPS19BP1 ZNF555 MIR4479 MYD88 FBXL18 TPI1 FLYWCH1 ATF4 SLC25A28 MTMR12 ARHGAP33
C3 DCTPP1 TRAF2 EME2 MRPS34 UBXN1 PTOV1 C12orf60 WBP11 METTL13 RN7SL566P LBHD1 CSKMT SNORA57 UQCC3 C11orf98 GPAA1 SYNE4 PRR14 HGS BSCL2 POLR2G VCP C5orf34 ARL16
MIR4517 MIR6864 JOSD1 H1-2 CNPY4 RNU1-52P TAF6 MIR6865 ANP32E SEPTIN5 RAB5B FARSA LBX2-AS1 MAPK8IP3 RNU2-17P BAZ2A ATP5PD NME3 GNG3 RNA5SP473 MIRLET7A1 DDX39A MRI1 PMEL TOM1
MIR1244-1 PBXIP1 SPSB3 LBX2 CASKIN1 MIRLET7F1 PTMA IRF9 H2AZ2-DT RNVU1-34 CNIH2 COPS6 PRMT1 RN7SL619P DNAL4 SUN2 H2AZ2 ZNF497 ZNF44 MIIP LRRN4CL CIRBP AIP RNU6-927P IGFALS
SP2 RNU6-378P CIMIP2A NXF1 SUGP2 ARMC6 ZBTB7B ZNF772 COX6B1 JPT1 SLC39A3 EDF1 RBM14 RBM14-RBM4 RBM4 CHLSN PNLDC1 INTS5 FANCG ZNF556 RN7SL573P FHL3 SF3A3 RNU6-510P UTP11
SP2-AS1 MAP3K11 PNPO MED19 ZFAND2A TMX2 TMX2-CTNND1 RN7SL390P SFN SNORA80C SAP25 CNN2 MIR6847 PCNX3 TPX2 RN7SL693P MBLAC1 ZNF773 TMC4 MYL11 TFPT ZNF211 FBXL6 ADCK5 TBC1D10B
MIRLET7D RNU4-39P H3C3 CYTH2 SNHG10 DCUN1D4 TMEM60 JUP ATG9A PA2G4 DDOST LMBR1L NDUFS8 ZMYM2 HMGCS1 LCA5 RPL18A ANKRD39 INCENP EIF4A1 MSMO1 OGFOD1 MSANTD4 MON1B ABCB8
ANKZF1 SKA2 SPG7 DRC10 ZNF691 ATP6AP2 PDCD11 XRCC3 SPC24 ATP5IF1 TMEM160 ZNF564 ATP5MC1 CAMTA1 HBP1 DNAJB5 TCF19 KATNB1 ZRANB3 HNRNPC FBH1 COPE CYB5A TCERG1 CTNS
SFPQ TPCN1 PCYOX1L TOP2A MACO1 ATP5MK PRPF31 MTMR4 MRTFA EIF2AK3 BPGM TDRKH-AS1 TOMM40L DCAF7 ACAP2 GBF1 DRC3 PAIP2B R3HDM1 MIR658 NUMB PPP6R3 LMAN2 FRMD5 LINC01003
RBM15-AS1 DAPK3 PPP2R1A GATAD2A MYH10 C9orf85 CCDC61 BAZ1B STT3A-AS1 USF3 ZFYVE21 HINT2 NF2 ZNF654 PCF11 FRYL OSBP SHPK PRR11 GOLGB1 ZSCAN20 NLK WBP1L DNAJB5-DT ALDH6A1
DDX49 SLC2A8 PWWP2A SPTLC2 RAB40C MTOR DCAF15 ANKRD16 PHTF2 ANKRD23 ALKBH7 HACL1 CCHCR1 EVI5L LIN52 GOLPH3L MMAB CHASERR DNM2 NGDN PEX13 KMT5C GRPEL2-AS1 TOM1L2 SMIM7
KDM4B SP1 ZBTB4 ANKRD11 BTD PDXP POLR2A ANAPC15 CIC ZBTB5 MVK HDAC4 CAMTA1-DT ABHD17B DCTN4 PANK2 FARSA-AS1 MAGI3 ACTR1A SEC11A FAM161A PPM1B KHSRP ZNF143 ZNF687
RABEP2 MMP19 RHCE TOMM40 MIR638 PPP1R3F ISOC2 LINC01972 RFX1 NFYC-AS1 PEX16 TDRKH RNU5E-1 TMEM8B TRIM45 NUDT21 HNRNPUL1 STIP1 PUS10 RBM15 ABHD2 KAT6B OXSR1 TMEM38A JTB
MORC2 AKTIP NFYC STT3A RNU5E-4P ZNF671 PODNL1 E4F1 H2BC3 MIR5187 TAOK3 SCARNA13 EXOSC4 RNU5F-1 SOD2 HNRNPL GLRX5 TUG1 DUSP2 ZNF771 CATSPERQ CPSF1 SF3B6 ZNF101 MIR5088
FAM228B ATP13A1 SUFU COPS7B SEPTIN4-AS1 MXD1 TMEM210 BAIAP3 TNXB SLC52A2 MIR6849 MIR1234 MIR939 SNORA48 MIR1307 SUDS3 PCOLCE MIR7113 RNU6-2 ZNF3 NAT16 APOA2 H1-3 UBALD2 FOLR3
CPSF4 SDHAF1 GEMIN7 MARK4 IRF3 GANAB WDCP FKBP1B MIR3940 GTF2F1 MIR6790 MIR6885 PSPN ICAM1 STPG3 TMEM259 SNORA68 SLC35G6 MIR148B RPL13A PFN1 SPAG8 MIR1181 PCGF1 LRRC23
PRR15L CDK5RAP3 TYK2 DNAJC8 BCL2L12 RTKN LINC01766 MAMDC4 ARAF MIR659 ZNF460-AS1 MIR4691 PDE6D TAF6L RNU12-2P LARGE2 ZNF460 RNU6-623P MIR210 SEPHS2 TBL3 ENO3 PCOLCE-AS1 SNORD32A TEDC1
C19orf84 PGLS ATG9B DNAAF3 ZNF48 CDK2 ALYREF ARHGDIA ANAPC11 SNORD33 PITX3 MIR210HG MED8 ELOVL1 MIR6734 CDC20 SNORD34 SZT2 TMEM167B P4HB ANGPTL4 MIR301A SNORD35A SNORD10 ZNF296
ZNF580 ZNF581 CCDC106 H4C6 KANK3 RAB36 EIF3L KCTD2 FOXP3 RNU6-1042P PRR7 RNU5D-1 RSPH14 RRAGC OSBPL2 PRICKLE3 PHPT1 SNRNP27 RNU6-370P ANKRD54 WDR37 HDAC11-AS1 CRIP1 PRR7-AS1 GPR4
OPA3 SNAPC4 STPG3-AS1 ACAD9 SNORD41 GTPBP4 NRIR CD19 IDI1 HDAC11 SEPTIN1 RNF151 SLC39A4 ZNF57 SNORA67 LENG8-AS1 P3H3 MTRF1 RNU6-362P LENG8 RNU4-32P TMEM150B ITFG2 PER1 TRUB2
COQ4 SLC27A4 ENTPD7 SNORA78 KIF22 ITFG2-AS1 SNHG9 RPS2 RPS11 COX19 PXMP4 FOXJ2 E2F1 RGS14 RNU6-416P NPLOC4 VAMP4 SCARNA2 RNU1-2 ASTL ZNF548 LIM2 ZNF17 KLHDC10 LINC01999
SNORA64 GRIK5 NELFB LRRC26 LAMTOR4 SNORA10 RNU6-288P CD68 SPNS1 PMPCA ENTR1 TOMM22 RBM27 COQ8B ITPKC GPR155 SMCO3 SNORD35B IER5L HIPK1 ZNF574 MROH1 VPS28 HIPK1-AS1 ZNF543
SYP-AS1 AMBRA1 RN7SL744P LAMTOR5-AS1 TLX2 H2AC4 VAMP2 MIR6786 MIR6816 DGCR8 MIR3618 MIR1306 RANBP1 CCNL2 HNRNPR CA14 TRMT2A MIR3621 MIR6514 GEMIN7-AS1 MIR1470 RPS16 RN7SL606P SUOX TCIRG1
CYP2W1 SLC25A41 NOL9 ZNF669 PPP1R37 SYCE1L SUPT5H TAS1R1 HINFP HEXIM1 RAB1B TMEM223 H3C2 MOSPD3 WIZ CIRBP-AS1 ZNF784 C10orf143 NDUFB10 KCNJ14 LAMTOR1 SYP TRNAU1AP PRCC SNX32
RNU7-1 TMEM179B MIR6748 TLE6 NEMP1 SMYD5 MIF4GD PIGO MIR6729 SENP3-EIF4A1 PINK1-AS GYS1 HMGXB4 RUVBL2 MIR24-2 SYT5 MYCBP MIR637 MIR27A PTPN6 TNNI3 ZNF805 C12orf57 TOP3B NAB2
MIR23A CYBC1 OGFOD3 HEXD-IT1 NARF U2AF2 SNORA44 MIR589 LENG9 KIF2C SNORA61 CCNF TESK2 SARS2 DPP3 HEXD H4C7 ADM5 MIR150 MRPS12 TMEM134 UBIAD1 INPP5B WDR81 REC8
LTN1 SNORD99 AEBP1 MIR4649 ABCB6 FCER1G SNHG12 DHH SENP3 DSCR10 PGD POLM FOXK2 FREY1 MPDU1 RPL3L MAZ TP53I3 OGDH GAST TXNL4A ACTG1 CLPP UPK1A-AS1 ZFPL1
MIR22HG KCNK7 CDCA5 SNORD37 ZNHIT2 CATSPERH VPS51 TM7SF2 RN7SL385P MIR22 SNORD118 A1BG RBFA KANSL2 POLD2 MIEF2 SLC5A5 JAK3 MIR6877 PDE4A AJM1 RNY4P30 IKZF4 FKBP4 H4C2
MRPL24 NACC1 SLC25A11 MIR4658 GGA3 FLII PDIA4 TRMT1 NR1I3 SNX21 MIR6893 H3C6 HRH3 TNNC2 GRPEL2 MSH5 RNF167 MSH5-SAPCD1 RAB13 TLCD2 MRPS7 CHD8 OTUD5 PIM2 H2AJ
CLIC1 SEMA4C ZC3HC1 SUMO2 FMC1-LUC7L2 TMOD4 HEXIM2 TRAPPC14 PTCD1 ATP5MF-PTCD1 UPK1A ATP5MF DPAGT1 MMACHC CCDC163 NT5C VPS72 PKN1 LUC7L2 CPT1C ADAMTS14 CACNB3 FAM221B RNU6-566P RNA5SP230
TEX14 RNU6-722P TONSL-AS1 STOML2 ERF RNU6-650P SHISA7 RNY4P36 RN7SL650P RN7SL34P SCRT1 ACTL6A LARS1 ZNF775 H3C7 AGFG2 FMC1 EEF2 ZNF174 MIR6753 ZSCAN32 MRPL49 TMEM107 RFWD3 RAD51C
ALKBH5 RN7SL657P TNFSF13 FAU TOR4A GPR162 ZNF628 RNF4 ZNF443 MATCAP1 NDUFA7 APOE TMEM267 SELENOO CRIP2 ARMH1 NR2F6 MINCR TMEM53 FBXW9 RPS28 PRRT2 DOLPP1 NEAT1 LINC01971
BCL2L15 TMUB2 PPP1R7 ASB16-AS1 GMIP H2BC9 MTERF4 C2CD2L CLIP3 F12 PLCD3 COX6B2 RNU6-1198P SURF6 UNG SLC25A19 MIR200CHG ZNF865 CD2BP2 TNNT1 LINGO4 MIR200C GRWD1 PASK RNU6-227P
QTRT1 SCAI C1orf54 SAMD4B STK16 GMFG RBM10 GLB1L DFFA MIR141 SNRPD2 QPCTL ATG13 UBE2Z PEX14 NOXO1 GFER LASP1 PIP5K1A ANAPC5 RNF34 FIZ1 ZNF524 FAM174C MRPL20
ACBD4 NPB HAPSTR1 PPIA HARBI1 AURKAIP1 ZNF407 OS9 ZNF554 SLC35A2 GAL3ST4 LYSMD1 FLT3LG NDUFB11 CDC37 MXRA7 TMEM242 GID4 MOGAT3 ISG20L2 ATPAF2 FCGRT RNU6-195P SLC27A5 TPRG1L
LINC02897 METTL25B ZNF436-AS1 CCER2 GLRX3 MUS81 ALKBH2 EXOC3L1 EIF2D MCM3 KCTD5 DPH1 ATP6V0A2 PIN1 ORC3 SNRPB2 DPH7 TIMM22 HNRNPAB SAMTOR ZNF138 SUMF1 RAD54L DERL3 ATP6V1E1
PYCR2 RAF1 RPLP0 IFI27L1 TAF1C PSME3IP1 CHD6 DDX24 SPATC1L PPWD1 DROSHA NME1 DIAPH3 ZNF407-AS1 RBSN CHCHD2 TSLIG3C TRIAP1 GATC PSMD3 ARFGAP1 RAB5C BCL2L13 EXOC2 CALU
NSMCE1 SNRPA1 FICD DZANK1 C6orf52 ROGDI POLR3A KBTBD4 XRCC4 RIF1 GOLIM4 RCN2 ALG1 ACTR2 BLM ELAC2 HIBADH NOM1 PIGM IFT27 CCDC15 VEZT NUFIP2 BORCS8-MEF2B METTL25
RSPRY1 CFAP20 ZNF165 SHKBP1 DHX8 CEP20 HLTF SPRYD3 RNFT2 CYP20A1 FGD5-AS1 DNAJC11 NOL6 ZNF695 OTUB2 PGAM5 LINC01572 AKR1D1 TSPAN15 MED23 MRPS15 CEP85 TMEM41A COMTD1 MCM5
HCCS CKAP2L EIF2B3 C5orf22 CHCHD7 TRAFD1 AARS1 CETN2 RFXANK PLPBP MTF1 CDC25A SIVA1 ZNF493 CEP152 EDEM3 SAP30L-AS1 RGS5 SAP30L TRIM68 TROAP SLC25A3 UGP2 STX18-AS1 PEX3
DNMT1 RWDD1 UVRAG CIT DCTN3 STAT3 HIP1 SMARCA2 MTFR2 TRAF7 TSR2 MRPL28 ZNF823 RPS15A LMAN2L APTR NXT1 WDR31 COA4 ZNHIT3 GRN NME1-NME2 HSCB PTK2B BRD3OS
HYCC1 HTT-AS SUPV3L1 TARS2 NUDT16 CS LIPE-AS1 KCTD7 CYB5R5 PXN-AS1 DDX19B STX16 CYLD TRMT10C RARS2 PAK1IP1 MED30 RBM48 NPHP4 PPP2R5E KCTD9 ELAVL1 PKNOX1 NIPAL3 RAB40B
DCAF4 ZNF718 SLC26A2 ADAT2 PSMB3 RRBP1 MXD4 FSCN2 POLRMT NOP53 GGCT DPH2 SLC35F2 SNHG19 ZC2HC1C POLR3K LMTK2 INIP S1PR2 CENPK BMS1 POLR1D TIMM44 ORC2 BBS12
DRAP1 ENO1-AS1 ZNF367 STARD5 CNOT1 IP6K1 CHCHD3 FH TMA7 PPIL4 ZCCHC17 TSEN54 B4GALT7 SAXO6 TRIM35 BLOC1S3 VPS35 ATP6AP1 YBX1 FNBP4 ALG11 SMAD2 STARD7

Transcription factor: CEBPZ (CCAAT enhancer binding protein zeta)
